GO term: positive regulation of synaptic transmission
Species: Gallus gallus
Database: Gene Ontology annotations
Description: Any process that activates or increases the frequency, rate or extent of synaptic transmission, the process of communication from a neuron to a target (neuron, muscle, or secretory cell) across a synapse.
Identifier: GO:0050806
Synonyms: up regulation of synaptic transmission; up-regulation of synaptic transmission; upregulation of synaptic transmission
Parent terms: is a positive regulation of cell communication; is a positive regulation of signaling; is a modulation of chemical synaptic transmission
Regulates: positively regulates chemical synaptic transmission
Child terms with annotated genes: positive regulation of neurotransmitter secretion (3); positive regulation of synaptic transmission, cholinergic (2); positive regulation of synaptic transmission, GABAergic (4); positive regulation of synaptic transmission, glutamatergic (5); positive regulation of synaptic transmission, glycinergic (1); long-term synaptic potentiation (12); positive regulation of neuromuscular synaptic transmission (1); positive regulation of long-term synaptic potentiation (7)
Aspect: biological process
Evidence codes: IEA electronic annotation

Genes annotated directly (2):
- LGI1 (leucine rich glioma inactivated 1): involved in, IEA
- SORCS3 (sortilin related VPS10 domain containing receptor 3): involved in, IEA

Further genes annotated to more specific terms (30):
- NTRK2 (neurotrophic receptor tyrosine kinase 2)
- COX16 (COX16, cytochrome c oxidase assembly homolog)
- GPR158 (G protein-coupled receptor 158)
- GRIN2B (glutamate ionotropic receptor NMDA type subunit 2B)
- SLC8A2 (solute carrier family 8 member A2)
- GRIN2C (glutamate ionotropic receptor NMDA type subunit 2C)
- SQSTM1 (sequestosome 1)
- EPHB2 (EPH receptor B2)
- SLC24A2 (solute carrier family 24 member 2)
- RAPSN (receptor associated protein of the synapse)
- APP (amyloid beta precursor protein)
- ADCY1 (adenylate cyclase 1)
- CRHR2 (corticotropin releasing hormone receptor 2)
- IGSF11 (immunoglobulin superfamily member 11)
- ZDHHC12 (zinc finger DHHC-type containing 12)
- LGMN (legumain)
- CACNG4 (calcium voltage-gated channel auxiliary subunit gamma 4)
- STX1A (syntaxin 1A)
- RGS14 (regulator of G-protein signaling 14)
- RELN (reelin)
- CACNG3 (calcium voltage-gated channel auxiliary subunit gamma 3)
- NALCN (sodium leak channel, non-selective)
- CACNG2 (calcium voltage-gated channel auxiliary subunit gamma 2)
- KIF5B (kinesin family member 5B)
- DTNBP1 (dystrobrevin binding protein 1)
- SLC7A10 (solute carrier family 7 member 10)
- CHRD (chordin)
- NPS (neuropeptide S)
- NOG (noggin)
- SLC24A1 (solute carrier family 24 member 1)
